GOBP_NEGATIVE_REGULATION_OF_TORC1_SIGNALING
Homo sapiens, MSigDB 2026.2.Hs, GO biological process

negative regulation of TORC1 signaling

Exact source: GO:1904262

Members (56):
AKT1S1 ATM ATXN3 ATXN3L AXIN1 CASTOR1 CASTOR2 CASTOR3P DEPDC5 DEPTOR GABARAP ITFG2 KICS2 KPTN MAPK3 MIOS NLK NPC1 NPRL2 NPRL3 OTUD7B PELI1 PRKAA1 PRKAA2 PRKACA
PRKACB PSENEN RNF152 RNF167 SAR1A SAR1B SEC13 SEH1L SESN1 SESN2 SESN3 SIRT1 SPAAR STING1 STK11 SZT2 TBC1D7 TBK1 TSC1 TSC2 TULP3 UBE2D1 UBE2N UBE2W UBE3A
USP7 VHL WDR24 WDR59 YWHAG YWHAZ
